Organism: Schizosaccharomyces pombe
Source: PomBase single-locus phenotype annotations

Genes whose perturbation gives this phenotype (3):
- cis4 (Golgi zinc importer, CDF family, Cis4): cis4delta (deletion, reporter gene assay) PMID:29529046
- pho8 (alkaline phosphatase): pho8delta (deletion, transcript expression level) PMID:31239353
- zrt1 (high-affinity Zn(2+) transporter Zrt1): zrt1delta (deletion, reporter gene assay) PMID:29529046

Phenotype: decreased RNA level during cellular response to zinc ion starvation
A cell phenotype observed in the vegetative growth phase of the life cycle in which the amount of RNA measured in a cell during a cellular response to zinc ion starvation is lower than normal. Total RNA or a specific RNA may be affected.
Identifier: FYPO:0006334
Synonyms: decreased RNA level during cellular response to zinc ion depletion; decreased RNA level during cellular response to zinc ion deprivation; decreased RNA level during cellular response to zinc ion limitation; decreased RNA level during cellular response to zinc ion starvation during vegetative growth; decreased RNA level during cellular response to zinc starvation; decreased RNA level in response to zinc ion starvation
Parent terms: is a decreased RNA level during vegetative growth
